GALE deficiency pathway
Rattus norvegicus, Rat Genome Database Pathway Ontology annotations

A galactosemia resulting from defects in the UDP-galactose-4-epimerase enzyme GALE.

Identifier: PW:0002093
Synonyms: galactose epimerase deficiency pathway; galactosemia III pathway; UDP-galactose-4-epimerase deficiency pathway
Parent terms: is a galactosemias pathway
Evidence codes: ISO sequence orthology

Genes annotated directly: ISO from SMPDB (8):
Gale, Galk1, Galt, Gck, Pgm1, Ugdh, Ugp2, Uxs1
